# interleukin-2 receptor complex

Organism: Canis lupus familiaris
Source: Gene Ontology annotations
Aspect: cellular component
Evidence codes: IEA electronic annotation

A protein complex that binds interleukin-2; comprises alpha, beta, and gamma subunits.

Genes annotated directly (3):
- IL2 (interleukin 2): part of, IEA
- IL2RB (interleukin 2 receptor subunit beta): part of, IEA
- IL2RG (interleukin 2 receptor subunit gamma): part of, IEA

Identifier: GO:0005893
Synonyms: IL-2 receptor complex
Parent terms: is a plasma membrane signaling receptor complex
